Dyscalculia
Homo sapiens, Harmonizome dataset DISEASES Text-mining Gene-Disease Association Evidence Scores 2025

A learning disability involving a math disability can cause such difficulties as learning math concepts (such as quantity, place value, and time), difficulty memorizing math facts, difficulty organizing numbers, and understanding how problems are organized on the page. (Human Disease Ontology, DOID_12568)

Set type: disease
Association: gene-disease associations from automated text-mining of biomedical literature
Measurement: association by text-mining

Genes (145):
- TUBGCP5 (tubulin gamma complex component 5)
- NIPA2 (NIPA magnesium transporter 2)
- NIPA1 (NIPA magnesium transporter 1)
- CYFIP1 (cytoplasmic FMR1 interacting protein 1)
- KIAA0319 (KIAA0319)
- DNAAF4 (dynein axonemal assembly factor 4)
- CCDC136 (coiled-coil domain containing 136)
- CHMP2B (charged multivesicular body protein 2B)
- IGFBP2 (insulin like growth factor binding protein 2)
- DCDC2 (doublecortin domain containing 2)
- MYO18B (myosin XVIIIB)
- PSEN1 (presenilin 1)
- PSEN2 (presenilin 2)
- OSTF1 (osteoclast stimulating factor 1)
- GRN (granulin precursor)
- ROBO1 (roundabout guidance receptor 1)
- TARDBP (TAR DNA binding protein)
- MAPT (microtubule associated protein tau)
- APP (amyloid beta precursor protein)
- APOE (apolipoprotein E)
- VCP (valosin containing protein)
- ATP2C2 (ATPase secretory pathway Ca2+ transporting 2)
- ZNF385D (zinc finger protein 385D)
- OR8J3 (olfactory receptor family 8 subfamily J member 3)
- OR5T2 (olfactory receptor family 5 subfamily T member 2)
- GCFC2 (GC-rich sequence DNA-binding factor 2)
- PRNP (prion protein (Kanno blood group))
- MRPL19 (mitochondrial ribosomal protein L19)
- OR8I2 (olfactory receptor family 8 subfamily I member 2)
- C9orf72 (C9orf72-SMCR8 complex subunit)
- BAZ1B (bromodomain adjacent to zinc finger domain 1B)
- DIP2A (DIP2 acetate--CoA ligase A)
- FAM43A (family with sequence similarity 43 member A)
- FMR1 (fragile X messenger ribonucleoprotein 1)
- POLI (DNA polymerase iota)
- OR11H2 (olfactory receptor family 11 subfamily H member 2)
- PGPEP1 (pyroglutamyl-peptidase I)
- NRSN1 (neurensin 1)
- OR8H2 (olfactory receptor family 8 subfamily H member 2)
- CELF5 (CUGBP Elav-like family member 5)
- SORL1 (sortilin related receptor 1)
- OR5D16 (olfactory receptor family 5 subfamily D member 16)
- OR5D14 (olfactory receptor family 5 subfamily D member 14)
- OR5AS1 (olfactory receptor family 5 subfamily AS member 1)
- OR8K5 (olfactory receptor family 8 subfamily K member 5)
- RBFOX2 (RNA binding fox-1 homolog 2)
- TM4SF20 (transmembrane 4 L six family member 20)
- OR5F1 (olfactory receptor family 5 subfamily F member 1)
- ZNF74 (zinc finger protein 74)
- OR5J2 (olfactory receptor family 5 subfamily J member 2)
- OR4A15 (olfactory receptor family 4 subfamily A member 15)
- NKAIN3 (sodium/potassium transporting ATPase interacting 3)
- LSG1 (large 60S subunit nuclear export GTPase 1)
- FUS (FUS DNA/RNA binding protein)
- FOXP2 (forkhead box P2)
- FZD9 (frizzled class receptor 9)
- PRMT2 (protein arginine methyltransferase 2)
- OR5W2 (olfactory receptor family 5 subfamily W member 2)
- OR8H3 (olfactory receptor family 8 subfamily H member 3)
- CELF4 (CUGBP Elav-like family member 4)
- TREM2 (triggering receptor expressed on myeloid cells 2)
- ABCA7 (ATP binding cassette subfamily A member 7)
- FLNC (filamin C)
- COMT (catechol-O-methyltransferase)
- PRR29 (proline rich 29)
- CHCHD10 (coiled-coil-helix-coiled-coil-helix domain containing 10)
- ZNF277 (zinc finger protein 277)
- OR4C15 (olfactory receptor family 4 subfamily C member 15)
- HTR3B (5-hydroxytryptamine receptor 3B)
- CNTNAP2 (contactin associated protein 2)
- OR4C16 (olfactory receptor family 4 subfamily C member 16)
- IKBKG (inhibitor of nuclear factor kappa B kinase regulatory subunit gamma)
- OR5D13 (olfactory receptor family 5 subfamily D member 13)
- MFSD6 (major facilitator superfamily domain containing 6)
- CMIP (c-Maf inducing protein)
- OR5I1 (olfactory receptor family 5 subfamily I member 1)
- LIMK1 (LIM domain kinase 1)
- DYM (dymeclin)
- GUCY1A2 (guanylate cyclase 1 soluble subunit alpha 2)
- OR5L2 (olfactory receptor family 5 subfamily L member 2)
- CEBPD (CCAAT enhancer binding protein delta)
- CYFIP2 (cytoplasmic FMR1 interacting protein 2)
- BAIAP2 (BAR/IMD domain containing adaptor protein 2)
- NF1 (neurofibromin 1)
- OR5D18 (olfactory receptor family 5 subfamily D member 18)
- CYREN (cell cycle regulator of NHEJ)
- EIF2B3 (eukaryotic translation initiation factor 2B subunit gamma)
- DGKI (diacylglycerol kinase iota)
- OR4A16 (olfactory receptor family 4 subfamily A member 16)
- ZNF737 (zinc finger protein 737)
- UBQLN2 (ubiquilin 2)
- AUTS2 (activator of transcription and developmental regulator AUTS2)
- IRF2BPL (interferon regulatory factor 2 binding protein like)
- RTN4 (reticulon 4)
- SPOCK1 (SPARC (osteonectin), cwcv and kazal like domains proteoglycan 1)
- RIPOR2 (RHO family interacting cell polarization regulator 2)
- BIN1 (bridging integrator 1)
- MPV17L (MPV17 mitochondrial inner membrane protein like)
- EIF2B4 (eukaryotic translation initiation factor 2B subunit delta)
- MARF1 (meiosis regulator and mRNA stability factor 1)
- ZNF804A (zinc finger protein 804A)
- TMEM106B (transmembrane protein 106B)
- MC5R (melanocortin 5 receptor)
- DRD4 (dopamine receptor D4)
- ABCB10 (ATP binding cassette subfamily B member 10)
- GRIK1 (glutamate ionotropic receptor kainate type subunit 1)
- DCTN1 (dynactin subunit 1)
- PCNT (pericentrin)
- ABI3 (ABI family member 3)
- CCPG1 (cell cycle progression 1)
- PHETA2 (PH domain containing endocytic trafficking adaptor 2)
- PDXDC1 (pyridoxal dependent decarboxylase domain containing 1)
- OR4K5 (olfactory receptor family 4 subfamily K member 5)
- CHMP3 (charged multivesicular body protein 3)
- RNF103-CHMP3 (RNF103-CHMP3 readthrough)
- MKRN3 (makorin ring finger protein 3)
- VEPH1 (ventricular zone expressed PH domain containing 1)
- SNCA (synuclein alpha)
- PFAS (phosphoribosylformylglycinamidine synthase)
- OR4K2 (olfactory receptor family 4 subfamily K member 2)
- SQSTM1 (sequestosome 1)
- S100B (S100 calcium binding protein B)
- FXR2 (FMR1 autosomal homolog 2)
- GFAP (glial fibrillary acidic protein)
- CHMP2A (charged multivesicular body protein 2A)
- NME8 (NME/NM23 family member 8)
- OR4K1 (olfactory receptor family 4 subfamily K member 1)
- DAZAP1 (DAZ associated protein 1)
- OR5L1 (olfactory receptor family 5 subfamily L member 1)
- C6orf136 (chromosome 6 open reading frame 136)
- OR4C11 (olfactory receptor family 4 subfamily C member 11)
- TRIM51 (tripartite motif-containing 51)
- VWA3B (von Willebrand factor A domain containing 3B)
- CNTNAP5 (contactin associated protein family member 5)
- ARC (activity regulated cytoskeleton associated protein)
- NPIPA5 (nuclear pore complex interacting protein family member A5)
- MAGEL2 (MAGE family member L2)
- BDNF (brain derived neurotrophic factor)
- DLD (dihydrolipoamide dehydrogenase)
- NRXN1 (neurexin 1)
- CEP95 (centrosomal protein 95)
- MAP1B (microtubule associated protein 1B)
- GPCPD1 (glycerophosphocholine phosphodiesterase 1)
- FXR1 (FMR1 autosomal homolog 1)
- PCYOX1L (prenylcysteine oxidase 1 like)
